Organism: Homo sapiens
Source: Harmonizome dataset GO Biological Process Annotations 2023
Set type: biological process
Association: gene-biological process associations from curated gene annotations
Measurement: association by literature curation

Genes (76):
- ANKLE2 (ankyrin repeat and LEM domain containing 2)
- ATG14 (autophagy related 14)
- BMP4 (bone morphogenetic protein 4)
- BMP7 (bone morphogenetic protein 7)
- C9orf72 (C9orf72-SMCR8 complex subunit)
- CACTIN (cactin, spliceosome C complex subunit)
- CADM4 (cell adhesion molecule 4)
- CDK5RAP3 (CDK5 regulatory subunit associated protein 3)
- CDKN1A (cyclin dependent kinase inhibitor 1A)
- CDKN1B (cyclin dependent kinase inhibitor 1B)
- CDKN1C (cyclin dependent kinase inhibitor 1C)
- CDKN2A (cyclin dependent kinase inhibitor 2A)
- CDKN2B (cyclin dependent kinase inhibitor 2B)
- CDKN2C (cyclin dependent kinase inhibitor 2C)
- CDKN2D (cyclin dependent kinase inhibitor 2D)
- CHP1 (calcineurin like EF-hand protein 1)
- CIB1 (calcium and integrin binding 1)
- CORO1C (coronin 1C)
- CRKL (CRK like proto-oncogene, adaptor protein)
- DAB2IP (DAB2 interacting protein)
- DNAJC10 (DnaJ heat shock protein family (Hsp40) member C10)
- DYNLL1 (dynein light chain LC8-type 1)
- EPHB2 (EPH receptor B2)
- FBLN1 (fibulin 1)
- FKBP8 (FKBP prolyl isomerase 8)
- HNRNPU (heterogeneous nuclear ribonucleoprotein U)
- IBTK (inhibitor of Bruton tyrosine kinase)
- IFT54 (intraflagellar transport 54)
- IGFBP3 (insulin like growth factor binding protein 3)
- IMPACT (impact RWD domain protein)
- INHA (inhibin subunit alpha)
- INHBA (inhibin subunit beta A)
- INPP5K (inositol polyphosphate-5-phosphatase K)
- INSM1 (INSM transcriptional repressor 1)
- IRS2 (insulin receptor substrate 2)
- KLHL31 (kelch like family member 31)
- LRP6 (LDL receptor related protein 6)
- LRRK2 (leucine rich repeat kinase 2)
- LYN (LYN proto-oncogene, Src family tyrosine kinase)
- MAPT (microtubule associated protein tau)
- MEN1 (menin 1)
- MYADM (myeloid associated differentiation marker)
- MYCNOS (MYCN opposite strand)
- NIBAN1 (niban apoptosis regulator 1)
- NPRL2 (NPR2 like, GATOR1 complex subunit)
- NTRK3 (neurotrophic receptor tyrosine kinase 3)
- OCLN (occludin)
- PAQR3 (progestin and adipoQ receptor family member 3)
- PARK7 (Parkinsonism associated deglycase)
- PID1 (phosphotyrosine interaction domain containing 1)
- PIP5KL1 (phosphatidylinositol-4-phosphate 5-kinase like 1)
- PLPP3 (phospholipid phosphatase 3)
- PPIA (peptidylprolyl isomerase A)
- PPP1R15B (protein phosphatase 1 regulatory subunit 15B)
- PRDX3 (peroxiredoxin 3)
- PRKDC (protein kinase, DNA-activated, catalytic subunit)
- PRKN (parkin RBR E3 ubiquitin protein ligase)
- PRKRIP1 (PRKR interacting protein 1)
- PRNP (prion protein (Kanno blood group))
- PRR5L (proline rich 5 like)
- PTEN (phosphatase and tensin homolog)
- PTPN13 (protein tyrosine phosphatase non-receptor type 13)
- ROCK1 (Rho associated coiled-coil containing protein kinase 1)
- SH3GL2 (SH3 domain containing GRB2 like 2, endophilin A1)
- SIRPA (signal regulatory protein alpha)
- SIRT1 (sirtuin 1)
- SLIT2 (slit guidance ligand 2)
- SORD (sorbitol dehydrogenase)
- TARDBP (TAR DNA binding protein)
- TERF2IP (TERF2 interacting protein)
- TESK1 (testis associated actin remodelling kinase 1)
- TGFB1 (transforming growth factor beta 1)
- UXT (ubiquitously expressed prefoldin like chaperone)
- WWTR1 (WW domain containing transcription regulator 1)
- ZBED3 (zinc finger BED-type containing 3)
- ZC3H12A (zinc finger CCCH-type containing 12A)

Set: negative regulation of phosphorylation
Any process that stops, prevents or decreases the rate of addition of phosphate groups to a molecule. (Gene Ontology, GO_0042326)
Link: http://amigo.geneontology.org/amigo/term/GO_0042326
